Organism: Homo sapiens
Source: DoRothEA, low-confidence levels D and E
Confidence scale: A (highest, curated) to E (lowest, predicted from motifs or co-expression)

Confidence E, positive mode of regulation (81):
ZNF440, BOD1L1, ZNF549, ZZZ3, CWC22, ZNF45, ZNF333, EDRF1, ZNF383, SETDB1, KRIT1, TRPM7, BPTF, ZNF197, ZKSCAN5, ZNF557, DNAJC24, MGA, NBPF12, ZNF880, ZNF568, ZNF611, ZNF614, BRAP, ZNF566,
CSRNP2, APPBP2, TOPBP1, ZNF225, RSBN1L, KLHL20, ZNF615, DSTYK, ZNF417, KIAA1143, ZNF570, ZNF813, ZSCAN12, EPC1, TRIM23, ZNF585B, ZNF554, ZNF461, ZNF234, METTL14, ZNF264, DPY19L3, MCPH1, CASP8AP2, MARF1,
DNAJC18, CEP63, HELQ, RPRD2, AGO3, ZKSCAN8, ZNF677, ZNF230, ZNF510, DCAF10, USF3, VIRMA, ZNF766, SP4, FAM193A, TASOR, BICRAL, ZNF140, POLR3C, KIAA0586, NPAT, ZNF585A, ZNF268, DDX6, KAT7,
ZNF790, ARID4B, ZNF350, RPAP2, EPC2, ZNF426

Transcription factor: ZNF829 (zinc finger protein 829)
